Gene list: SP4 (human)
Species: Homo sapiens
Database: Enrichr library TRANSFAC and JASPAR PWMs
Set type: genes with a predicted binding motif of a transcription factor near the promoter
Resource: http://jaspar.genereg.net/html/DOWNLOAD/

Genes (42):
- ATP1A3 (ATPase Na+/K+ transporting subunit alpha 3)
- C1orf198 (chromosome 1 open reading frame 198)
- CBS (cystathionine beta-synthase)
- CCDC68 (coiled-coil domain containing 68)
- CCND1 (cyclin D1)
- CCNE1 (cyclin E1)
- CDK9 (cyclin dependent kinase 9)
- CYBC1 (cytochrome b-245 chaperone 1)
- CYFIP1 (cytoplasmic FMR1 interacting protein 1)
- DEGS2 (delta 4-desaturase, sphingolipid 2)
- DMRTA1 (DMRT like family A1)
- DPYSL3 (dihydropyrimidinase like 3)
- DYRK2 (dual specificity tyrosine phosphorylation regulated kinase 2)
- GADD45B (growth arrest and DNA damage inducible beta)
- GPC1 (glypican 1)
- HAND1 (heart and neural crest derivatives expressed 1)
- HBZ (hemoglobin subunit zeta)
- HPS1 (HPS1 biogenesis of lysosomal organelles complex 3 subunit 1)
- HYOU1 (hypoxia up-regulated 1)
- IGFBPL1 (insulin like growth factor binding protein like 1)
- KCNH3 (potassium voltage-gated channel subfamily H member 3)
- KDR (kinase insert domain receptor)
- MEMO1 (mediator of cell motility 1)
- MICALL2 (MICAL like 2)
- MMD (monocyte to macrophage differentiation associated)
- MYH7 (myosin heavy chain 7)
- NEK5 (NIMA related kinase 5)
- NEK6 (NIMA related kinase 6)
- NR2F6 (nuclear receptor subfamily 2 group F member 6)
- PACSIN3 (protein kinase C and casein kinase substrate in neurons 3)
- PDE6B (phosphodiesterase 6B)
- PLLP (plasmolipin)
- PTK7 (protein tyrosine kinase 7 (inactive))
- RAPH1 (Ras association (RalGDS/AF-6) and pleckstrin homology domains 1)
- RPL4 (ribosomal protein L4)
- SLC30A1 (solute carrier family 30 member 1)
- SVIP (small VCP interacting protein)
- SYTL4 (synaptotagmin like 4)
- TBC1D24 (TBC1 domain family member 24)
- TRAF3 (TNF receptor associated factor 3)
- TSC1 (TSC complex subunit 1)
- VEGFA (vascular endothelial growth factor A)
